Gene list: HP_ABNORMAL_MOLAR_MORPHOLOGY
Species: Homo sapiens
Database: MSigDB 2026.2.Hs, Human Phenotype Ontology
Description: Abnormal molar morphology. An abnormality of morphology of molar tooth. [https://orcid.org/0000-0002-9338-3017]
Exact source: HP:0011070

Members (59):
TERC, FGF3, DLX3, C1R, PIGG, SMARCAL1, CHD3, BRF1, LAMB3, MSX1, TYMS, NOP10, DKC1, CTBP1, GREM2, KCTD1, PARN, TCF12, EDARADD, CTC1, LEF1, WDR35, ACD, SMOC2, WRAP53,
LRP6, NHS, NEK1, GALNT3, NHP2, EDA, WDR19, OCRL, CPLX1, RTEL1, IRF6, IFT43, NPM1, C1S, IFT52, TERT, LETM1, GJA1, TINF2, PAX9, TGFA, NSD2, TP63, SUMO1, NELFA,
IFT122, WNT10A, PEX6, FGFR1, RAI1, WNT10B, ENAM, PEX1, USB1
